Organism: Homo sapiens
Source: Human Phenotype Ontology gene annotations

Genes with this phenotype in their diseases (163):
- ABCA1: Tangier disease (OMIM:205400)
- ABHD12: PHARC syndrome (OMIM:612674)
- ACTN2: myopathy, distal, 6, adult-onset, autosomal dominant (OMIM:618655)
- ADCY6: lethal congenital contracture syndrome 8 (OMIM:616287, 1/1)
- ADSS1: myopathy, distal, 5 (OMIM:617030, 4/4)
- AFG3L2: Early-onset spastic ataxia-myoclonic epilepsy-neuropathy syndrome (ORPHA:313772, frequent); spastic ataxia 5 (OMIM:614487, 2/2)
- AGL: glycogen storage disease III (OMIM:232400)
- ALDH18A1: ALDH18A1-related de Barsy syndrome (OMIM:219150, 4/4)
- ALS2: Juvenile amyotrophic lateral sclerosis (ORPHA:300605, very frequent); amyotrophic lateral sclerosis type 2, juvenile (OMIM:205100)
- ANG: amyotrophic lateral sclerosis type 9 (OMIM:611895); Amyotrophic lateral sclerosis (ORPHA:803, frequent)
- ANO5: Distal anoctaminopathy (ORPHA:399096, occasional)
- ANXA11: Amyotrophic lateral sclerosis (ORPHA:803, frequent)
- APTX: ataxia, early-onset, with oculomotor apraxia and hypoalbuminemia (OMIM:208920, 14/14)
- ATAD3A: Harel-Yoon syndrome (OMIM:617183, 1/8)
- ATL1: Hereditary sensory and autonomic neuropathy type 1 (ORPHA:36386, occasional)
- ATL3 (atlastin GTPase 3): Hereditary sensory and autonomic neuropathy type 1 (ORPHA:36386, occasional)
- ATP13A2: Juvenile amyotrophic lateral sclerosis (ORPHA:300605, very frequent)
- ATP1A1 (ATPase Na+/K+ transporting subunit alpha 1): Charcot-Marie-tooth disease, axonal, type 2DD (OMIM:618036)
- ATP7A: X-linked distal spinal muscular atrophy type 3 (OMIM:300489)
- ATXN1: spinocerebellar ataxia type 1 (OMIM:164400)
- ATXN2: spinocerebellar ataxia type 2 (OMIM:183090); Amyotrophic lateral sclerosis (ORPHA:803, frequent)
- ATXN3: Machado-Joseph disease (OMIM:109150)
- BSCL2: Distal hereditary motor neuropathy type 5 (ORPHA:139536, frequent); hereditary spastic paraplegia 17 (OMIM:270685, 1/1); Autosomal dominant spastic paraplegia type 17 (ORPHA:100998, occasional)
- C19orf12: neurodegeneration with brain iron accumulation 4 (OMIM:614298); hereditary spastic paraplegia 43 (OMIM:615043, 3/4)
- CADM3: Charcot-Marie-Tooth disease, axonal, type 2FF (OMIM:619519, 2/4)
- CCNF: Amyotrophic lateral sclerosis (ORPHA:803, frequent)
- CCT5: Mutilating hereditary sensory neuropathy with spastic paraplegia (ORPHA:139578, frequent); hereditary sensory and autonomic neuropathy with spastic paraplegia (OMIM:256840, 4/4)
- CFAP410: Amyotrophic lateral sclerosis (ORPHA:803, frequent)
- CHCHD10: Amyotrophic lateral sclerosis (ORPHA:803, frequent)
- CHMP2B: Amyotrophic lateral sclerosis (ORPHA:803, frequent)
- CHP1: spastic ataxia 9, autosomal recessive (OMIM:618438, 2/2)
- COA7: spinocerebellar ataxia, autosomal recessive, with axonal neuropathy 3 (OMIM:618387, 1/1)
- COASY: neurodegeneration with brain iron accumulation 6 (OMIM:615643, 1/2)
- CYP27A1: Cerebrotendinous xanthomatosis (ORPHA:909, frequent)
- DAO: Amyotrophic lateral sclerosis (ORPHA:803, frequent)
- DARS2: Charcot-Marie-tooth disease axonal type 2LL (OMIM:621485, 3/3)
- DCAF8: giant axonal neuropathy 2 (OMIM:610100)
- DCTN1: neuronopathy, distal hereditary motor, type 7B (OMIM:607641); Amyotrophic lateral sclerosis (ORPHA:803, frequent)
- DNM2: Charcot-Marie-Tooth disease dominant intermediate B (OMIM:606482, 20/20)
- DOK7: congenital myasthenic syndrome 10 (OMIM:254300)
- DYSF: Miyoshi muscular dystrophy 1 (OMIM:254130)
- EGR2: Charcot-Marie-Tooth disease type 1D (OMIM:607678); Charcot-Marie-Tooth disease type 4E (OMIM:605253); Charcot-Marie-Tooth disease type 3 (OMIM:145900)
- ERBB4 (erb-b2 receptor tyrosine kinase 4): Amyotrophic lateral sclerosis (ORPHA:803, frequent)
- ERLIN1: Juvenile amyotrophic lateral sclerosis (ORPHA:300605, very frequent)
- FBLN5: macular degeneration, age-related, 3 (OMIM:608895, 18/22)
- FIG4: Amyotrophic lateral sclerosis (ORPHA:803, frequent)
- FLRT1: Spastic paraplegia-optic atrophy-neuropathy syndrome (ORPHA:320406, very frequent)
- FUS: Juvenile amyotrophic lateral sclerosis (ORPHA:300605, very frequent); Amyotrophic lateral sclerosis (ORPHA:803, frequent)
- GAN: giant axonal neuropathy 1 (OMIM:256850)
- GARS1: Distal hereditary motor neuropathy type 5 (ORPHA:139536, frequent); spinal muscular atrophy, infantile, James type (OMIM:619042, 1/1); neuronopathy, distal hereditary motor, type 5A (OMIM:600794); 1 more
- GBA2: Autosomal recessive cerebellar ataxia with late-onset spasticity (ORPHA:352641, occasional)
- GBF1: Charcot-Marie-Tooth Disease, axonal, type 2GG (OMIM:606483, 20/20)
- GDAP1: Charcot-Marie-Tooth disease axonal type 2K (OMIM:607831); Charcot-Marie-Tooth disease, axonal, with vocal cord paresis, autosomal recessive (OMIM:607706); Charcot-Marie-Tooth disease type 4A (OMIM:214400); 2 more
- GLE1: Amyotrophic lateral sclerosis (ORPHA:803, frequent)
- GLT8D1: Amyotrophic lateral sclerosis (ORPHA:803, frequent)
- GNE: GNE myopathy (OMIM:605820); Juvenile amyotrophic lateral sclerosis (ORPHA:300605, very frequent)
- HARS1: autosomal dominant Charcot-Marie-Tooth disease type 2W (OMIM:616625)
- HK1: Charcot-Marie-Tooth disease type 4G (ORPHA:99953, frequent)
- HNRNPA1 (heterogeneous nuclear ribonucleoprotein A1): distal myopathy 3 (OMIM:610099); Amyotrophic lateral sclerosis (ORPHA:803, frequent)
- HSPB8: Charcot-Marie-Tooth disease axonal type 2L (OMIM:608673)
- IBA57: Autosomal recessive spastic paraplegia type 74 (ORPHA:468661, frequent)
- IGHMBP2: autosomal recessive distal spinal muscular atrophy 1 (OMIM:604320)
- JPH1 (junctophilin 1): Charcot-Marie-Tooth disease axonal type 2K (OMIM:607831)
- KIF1A: Autosomal spastic paraplegia type 30 (ORPHA:101010, frequent); hereditary spastic paraplegia 30B (OMIM:620607, 9/11)
- KIF1B: Charcot-Marie-Tooth disease type 2A1 (OMIM:118210, 20/20)
- KIF1C: Autosomal spastic paraplegia type 58 (ORPHA:397946, frequent); spastic ataxia 2 (OMIM:611302)
- KLC2: Spastic paraplegia-optic atrophy-neuropathy syndrome (ORPHA:320406, very frequent); spastic paraplegia, optic atropy, and neuropathy (OMIM:609541, 19/22)
- LITAF: Charcot-Marie-Tooth disease type 1C (OMIM:601098)
- LMNA: Emery-Dreifuss muscular dystrophy 2, autosomal dominant (OMIM:181350, 3/41); Charcot-Marie-Tooth disease type 2B1 (OMIM:605588); Charcot-Marie-Tooth disease type 2B1 (ORPHA:98856, frequent)
- LRP12: oculopharyngodistal myopathy 1 (OMIM:164310, 1/1); Amyotrophic lateral sclerosis (ORPHA:803, frequent)
- LRSAM1: Charcot-Marie-Tooth disease axonal type 2P (OMIM:614436)
- MARS1: Charcot-Marie-Tooth disease axonal type 2U (OMIM:616280, 1/1)
- MATR3: Amyotrophic lateral sclerosis (ORPHA:803, frequent)
- MED25: Charcot-Marie-Tooth disease type 2B2 (OMIM:605589)
- MFN2: neuropathy, hereditary motor and sensory, type 6A (OMIM:601152, 20/20); Charcot-Marie-Tooth disease type 2A2 (OMIM:609260)
- MME: spinocerebellar ataxia 43 (OMIM:617018, 1/7); Spinocerebellar ataxia type 43 (ORPHA:497764, frequent)
- MORC2 (MORC family CW-type zinc finger 2): Charcot-Marie-Tooth disease axonal type 2Z (OMIM:616688, 1/4); Autosomal dominant Charcot-Marie-Tooth disease type 2Z (ORPHA:466768, frequent)
- MPV17: Charcot-Marie-Tooth disease, axonal, type 2EE (OMIM:618400)
- MPZ: neuropathy, congenital hypomyelinating, 2 (OMIM:618184, 1/1); Charcot-Marie-Tooth disease (OMIM:180800); Charcot-Marie-Tooth disease type 2I (OMIM:607677); 5 more
- MRE11: ataxia-telangiectasia-like disorder 1 (OMIM:604391)
- MSTO1: mitochondrial myopathy-cerebellar ataxia-pigmentary retinopathy syndrome (OMIM:617675)
- MTMR2: Charcot-Marie-Tooth disease type 4B1 (OMIM:601382, 20/20)
- MTRFR: Combined oxidative phosphorylation defect type 7 (ORPHA:254930, frequent)
- MYH14: peripheral neuropathy-myopathy-hoarseness-hearing loss syndrome (OMIM:614369, 15/15)
- MYOT: myofibrillar myopathy 3 (OMIM:609200); Distal myotilinopathy (ORPHA:98911, frequent)
- NDC1: neurodevelopmental disorder with achalasia, polyneuropathy, and alacrima (OMIM:621328, 1/1)
- NDRG1: Charcot-Marie-Tooth disease type 4D (OMIM:601455, 1/2)
- NDUFA9: mitochondrial complex I deficiency, nuclear type 26 (OMIM:618247)
- NEFH: Amyotrophic lateral sclerosis (ORPHA:803, frequent)
- NEFL (neurofilament light chain): Autosomal dominant Charcot-Marie-Tooth disease type 2E (ORPHA:99939, frequent); Charcot-Marie-Tooth disease type 2E (OMIM:607684, 2/2); Charcot-Marie-Tooth disease type 1F (OMIM:607734, 8/8)
- NEK1: Amyotrophic lateral sclerosis (ORPHA:803, frequent)
- NEMF: intellectual developmental disorder with speech delay and axonal peripheral neuropathy (OMIM:619099, 7/9)
- NOTCH2NLC: oculopharyngodistal myopathy 3 (OMIM:619473, 3/7)
- OPTN: Amyotrophic lateral sclerosis (ORPHA:803, frequent)
- PEX10: peroxisome biogenesis disorder 6B (OMIM:614871, 1/2)
- PFN1: Amyotrophic lateral sclerosis (ORPHA:803, frequent)
- PHKA1 (phosphorylase kinase regulatory subunit alpha 1): glycogen storage disease IXd (OMIM:300559, 1/1)
- PIK3R5: ataxia with oculomotor apraxia type 3 (OMIM:615217, 4/4)
- PLEKHG5: Charcot-Marie-Tooth disease recessive intermediate C (OMIM:615376, 6/6); neuronopathy, distal hereditary motor, autosomal recessive 4 (OMIM:611067)
- PMP2: Charcot-Marie-Tooth disease, demyelinating, type 1G (OMIM:618279, 4/4)
- PMP22: Charcot-Marie-Tooth disease type 1E (OMIM:118300, 1/1); Charcot-Marie-Tooth disease (OMIM:180800); Roussy-Lévy syndrome (ORPHA:3115, frequent); 3 more
- PNKP: Charcot-Marie-Tooth disease type 2B2 (OMIM:605589)
- PNPLA6: Oliver-McFarlane syndrome (OMIM:275400); hereditary spastic paraplegia 39 (OMIM:612020); Boucher-Neuhauser syndrome (OMIM:215470, 5/9)
- POLG: mitochondrial DNA depletion syndrome 1 (OMIM:603041)
- POMGNT2: muscular dystrophy-dystroglycanopathy type C8 (OMIM:618135, 1/3)
- PRPH (peripherin): Amyotrophic lateral sclerosis (ORPHA:803, frequent)
- PRPS1: Charcot-Marie-Tooth disease X-linked recessive 5 (OMIM:311070)
- PRX: Charcot-Marie-Tooth disease type 4F (OMIM:614895); Charcot-Marie-Tooth disease type 3 (OMIM:145900)
- PTRH2: Infantile multisystem neurologic-endocrine-pancreatic disease (ORPHA:456312, very frequent)
- RAB7A: Charcot-Marie-Tooth disease type 2B (OMIM:600882)
- RAI1 (retinoic acid induced 1): PMP22-RAI1 contiguous gene duplication syndrome (ORPHA:477817, frequent)
- REEP1: Distal hereditary motor neuropathy type 5 (ORPHA:139536, frequent); hereditary spastic paraplegia 31 (OMIM:610250, 1/6)
- SACS (sacsin molecular chaperone): Autosomal recessive spastic ataxia of Charlevoix-Saguenay (ORPHA:98, occasional); Charlevoix-Saguenay spastic ataxia (OMIM:270550)
- SBF2: Charcot-Marie-Tooth disease type 4B2 (OMIM:604563, 3/4)
- SCO2: cardioencephalomyopathy, fatal infantile, due to cytochrome c oxidase deficiency 1 (OMIM:604377, 2/2)
- SDHA: Isolated succinate-CoQ reductase deficiency (ORPHA:3208, frequent)
- SDHAF1 (succinate dehydrogenase complex assembly factor 1): Isolated succinate-CoQ reductase deficiency (ORPHA:3208, frequent)
- SDHB: Isolated succinate-CoQ reductase deficiency (ORPHA:3208, frequent)
- SDHD (succinate dehydrogenase complex subunit D): Isolated succinate-CoQ reductase deficiency (ORPHA:3208, frequent)
- SETX: amyotrophic lateral sclerosis type 4 (OMIM:602433); spinocerebellar ataxia, autosomal recessive, with axonal neuropathy 2 (OMIM:606002, 10/10)
- SH3TC2: Charcot-Marie-Tooth disease type 4C (OMIM:601596, 15/18); Charcot-Marie-Tooth disease type 4C (ORPHA:99949, frequent)
- SIGMAR1: Juvenile amyotrophic lateral sclerosis (ORPHA:300605, very frequent); autosomal recessive distal spinal muscular atrophy 2 (OMIM:605726, 3/3)
- SLC25A21: mitochondrial DNA depletion syndrome 18 (OMIM:618811, 1/1)
- SLC25A46: neuropathy, hereditary motor and sensory, type 6B (OMIM:616505, 1/6)
- SLC5A7: neuronopathy, distal hereditary motor, type 7A (OMIM:158580)
- SMN1: spinal muscular atrophy, type III (OMIM:253400, 1/2)
- SMN2: spinal muscular atrophy, type III (OMIM:253400, 1/2)
- SOD1: Amyotrophic lateral sclerosis (ORPHA:803, frequent)
- SORD: Juvenile amyotrophic lateral sclerosis (ORPHA:300605, very frequent)
- SOX10: PCWH syndrome (OMIM:609136)
- SPART: Troyer syndrome (OMIM:275900, 2/2); Autosomal recessive spastic paraplegia type 20 (ORPHA:101000, occasional)
- SPAST: Autosomal dominant spastic paraplegia type 4 (ORPHA:100985, occasional)
- SPG11: amyotrophic lateral sclerosis type 5 (OMIM:602099, 23/23); Autosomal recessive spastic paraplegia type 11 (ORPHA:2822, occasional); Juvenile amyotrophic lateral sclerosis (ORPHA:300605, very frequent)
- SPTBN4: neurodevelopmental disorder with hypotonia, neuropathy, and deafness (OMIM:617519, 4/5)
- SPTLC1: Hereditary sensory and autonomic neuropathy type 1 (ORPHA:36386, occasional); Juvenile amyotrophic lateral sclerosis (ORPHA:300605, very frequent)
- SPTLC2: Hereditary sensory and autonomic neuropathy type 1 (ORPHA:36386, occasional); Juvenile amyotrophic lateral sclerosis (ORPHA:300605, very frequent)
- SQSTM1: Amyotrophic lateral sclerosis (ORPHA:803, frequent)
- STUB1 (STIP1 homology and U-box containing protein 1): Autosomal recessive cerebellar ataxia due to STUB1 deficiency (ORPHA:412057, occasional)
- SYNE1 (spectrin repeat containing nuclear envelope protein 1): Juvenile amyotrophic lateral sclerosis (ORPHA:300605, very frequent)
- SYT2: congenital myasthenic syndrome 7 (OMIM:616040, 4/10)
- TAF15 (TATA-box binding protein associated factor 15): Amyotrophic lateral sclerosis (ORPHA:803, frequent)
- TARDBP: Juvenile amyotrophic lateral sclerosis (ORPHA:300605, very frequent); Amyotrophic lateral sclerosis (ORPHA:803, frequent)
- TBCE: Early-onset progressive encephalopathy-spastic ataxia-distal spinal muscular atrophy syndrome (ORPHA:496756, very frequent); encephalopathy, progressive, with amyotrophy and optic atrophy (OMIM:617207, 6/6)
- TBCK: hypotonia, infantile, with psychomotor retardation and characteristic facies 3 (OMIM:616900, 8/8)
- TBK1: Amyotrophic lateral sclerosis (ORPHA:803, frequent)
- TDP1: Spinocerebellar ataxia with axonal neuropathy type 1 (ORPHA:94124, frequent); spinocerebellar ataxia, autosomal recessive, with axonal neuropathy 1 (OMIM:607250, 3/3)
- TIA1: distal myopathy, Welander type (OMIM:604454)
- TREM2: Amyotrophic lateral sclerosis (ORPHA:803, frequent)
- TRMT2B (tRNA methyltransferase 2B): Juvenile amyotrophic lateral sclerosis (ORPHA:300605, very frequent)
- TRPV4: Autosomal dominant congenital benign spinal muscular atrophy (ORPHA:1216, very frequent); autosomal dominant distal hereditary motor neuronopathy 8 (OMIM:600175)
- TWNK: mitochondrial DNA depletion syndrome 7 (hepatocerebral type) (OMIM:271245, 1/2)
- TYMP: mitochondrial DNA depletion syndrome 1 (OMIM:603041)
- UBQLN2: Juvenile amyotrophic lateral sclerosis (ORPHA:300605, very frequent); Amyotrophic lateral sclerosis (ORPHA:803, frequent)
- UNC13A: Amyotrophic lateral sclerosis (ORPHA:803, frequent)
- VAPB: amyotrophic lateral sclerosis type 8 (OMIM:608627, 7/16); Amyotrophic lateral sclerosis (ORPHA:803, frequent); autosomal dominant adult-onset proximal spinal muscular atrophy (OMIM:182980, 1/8)
- VCP: inclusion body myopathy with Paget disease of bone and frontotemporal dementia type 1 (OMIM:167320); Autosomal dominant Charcot-Marie-Tooth disease type 2Y (ORPHA:435387, frequent); Amyotrophic lateral sclerosis (ORPHA:803, frequent)
- VPS13A: Choreoacanthocytosis (ORPHA:2388, frequent)
- VPS13D: autosomal recessive cerebellar ataxia-saccadic intrusion syndrome (OMIM:607317)
- VRK1: pontocerebellar hypoplasia type 1A (OMIM:607596, 1/2)
- YARS1: Charcot-Marie-Tooth disease dominant intermediate C (OMIM:608323, 1/1)
- ZBTB20: Primrose syndrome (OMIM:259050, 7/8)
- ZC4H2: Wieacker-Wolff syndrome (OMIM:314580); Wieacker-Wolff syndrome (ORPHA:3454, very frequent)
- ZFYVE26: hereditary spastic paraplegia 15 (OMIM:270700); Kjellin syndrome (ORPHA:100996, occasional)

Further genes annotated to more specific terms (71):
AARS1, ABCD3, ACTA1, ADAMTS15, AIFM1, ARHGAP19, ASAH1, B4GALNT1, BAG3, BICD2, CAV3, CEP126, CHRNA1, COL6A1, COMP, COX18, CPLANE1, CPT1C, CUL4B, DNAJB2, FGD4, FLNC, FXN, GIPC1, GJB1,
GNB4, GTPBP2, HINT1, HSPB1, HSPB3, IDUA, INF2, ITPR3, JAG1, KDM5C, KIF5A, KLHL9, KRT14, KRT5, LDB3, MAG, MT-TE, MUSK, MYH7, NEB, NGLY1, NUTM2B-AS1, PDK3, PLOD3, PTRHD1,
RILPL1, RTN2, RYR1, SLC12A6, SLC39A13, SLC52A3, SLC5A6, SPTAN1, SVBP, TCAP, TFG, TIMM8A, TNR, TNXB, TOR1AIP1, TPM3, TRIM2, TTN, UBAP2L, WARS1, YY1

Phenotype: Distal amyotrophy
Muscular atrophy affecting muscles in the distal portions of the extremities.
Identifier: HP:0003693
Synonyms: Amyotrophy of distal limb muscles; Distal amyotrophy, especially of the hands and feet; Distal limb muscle atrophy; Distal muscle atrophy; Distal muscle atrophy, upper and lower limbs; Distal muscle degeneration
Parent terms: is a Skeletal muscle atrophy
Child terms with annotated genes: Distal upper limb amyotrophy (77); Interosseus muscle atrophy (5); Distal lower limb amyotrophy (69); Progressive distal muscular atrophy (35)
